ALML
Caenorhabditis elegans, Alliance of Genome Resources curated wild-type expression

Anterior lateral microtubule cell, touch receptor

Identifier: WBbt:0003954
Parent terms: is a ALM; is a embryonic cell

Genes expressed here (128):
- acp-2 (ACid Phosphatase family): (Nematoda Life Stage, in situ reporter) PMID:23233530
- acr-23 (Acetylcholine receptor monepantel-1;Betaine receptor acr-23): (Nematoda Life Stage, in situ reporter) PMID:24212673
- aex-6 (small monomeric GTPase): (Nematoda Life Stage, in situ reporter) PMID:26096732
- ahr-1 (Aryl hydrocarbon receptor protein 1): (Nematoda Life Stage, in situ reporter) PMID:30291162
- alr-1 (Homeobox ARX homolog alr-1): (L4 larva Ce, in situ reporter) PMID:32814896; (Nematoda Life Stage, in situ reporter) PMID:16055504; 2 more
- ari-1.1 (E3 ubiquitin-protein ligase ari-1.1): (Nematoda Life Stage, in situ reporter) PMID:16457801; (Nematoda Life Stage, in situ reporter) PMID:26539892
- C03A3.3 (Metallo-beta-lactamase domain-containing protein): (Nematoda Life Stage, in situ reporter) PMID:12124626
- cam-1 (Tyrosine-protein kinase receptor cam-1): (Nematoda Life Stage, in situ reporter) PMID:10476968; (Nematoda Life Stage, in situ reporter) PMID:10556063
- catp-8 (putative manganese-transporting ATPase catp-8): (Nematoda Life Stage, expression assay) PMID:34197450
- cct-2 (T-complex protein 1 subunit beta): (Nematoda Life Stage, in situ reporter) PMID:12124626
- cct-4 (T-complex protein 1 subunit delta): (Nematoda Life Stage, in situ reporter) PMID:12124626
- ceh-100 (Homeobox domain-containing protein): (L4 larva Ce, expression assay) PMID:32814896
- ceh-13 (Homeobox protein ceh-13): (Nematoda Life Stage, in situ reporter) PMID:26539892; (Nematoda Life Stage, in situ reporter) PMID:26547238
- ceh-14 (LIM/homeobox protein ceh-14): (Nematoda Life Stage, in situ reporter) PMID:23608457
- ceh-18 (Homeobox protein ceh-18;POU domain protein): (L4 larva Ce, in situ reporter) PMID:32814896
- ceh-20 (Homeobox protein ceh-20): (L4 larva Ce, expression assay) PMID:32814896; (Nematoda Life Stage, in situ reporter) PMID:26547238; 1 more
- ceh-21 (Homeobox protein ceh-21): (L4 larva Ce, in situ reporter) PMID:32814896
- ceh-30 (Homeobox protein ceh-30): (L4 larva Ce, in situ reporter) PMID:32814896
- ceh-38 (Homeobox protein ceh-38;One cut domain family member): (L4 larva Ce, in situ reporter) PMID:32814896
- ceh-39 (Homeobox protein ceh-39): (L4 larva Ce, in situ reporter) PMID:32814896
- ceh-41 (Homeobox domain-containing protein): (L4 larva Ce, in situ reporter) PMID:32814896
- ceh-44 (Homeobox protein cut-like ceh-44): (L4 larva Ce, expression assay) PMID:32814896
- ceh-48 (One cut domain family member): (L4 larva Ce, in situ reporter) PMID:32814896
- ceh-58 (Homeobox domain-containing protein): (L4 larva Ce, expression assay) PMID:32814896
- ceh-74 (Homeobox domain-containing protein): (L4 larva Ce, in situ reporter) PMID:32814896
- ceh-82 (Homeobox domain-containing protein): (L4 larva Ce, in situ reporter) PMID:32814896
- ceh-88 (Homeobox domain-containing protein): (L4 larva Ce, in situ reporter) PMID:32814896
- ceh-89 (Homeodomain-only protein): (L4 larva Ce, expression assay) PMID:32814896
- chdp-1 (Calponin homology domain-containing protein): (adult Ce, in situ reporter) PMID:27415421; (fully-elongated embryo Ce, in situ reporter) PMID:27415421; 1 more
- coel-1 (Tubulin-specific chaperone cofactor E-like protein): (Nematoda Life Stage, in situ reporter) PMID:24098140
- crml-1 (CARMIL pleckstrin homology domain-containing protein): (Nematoda Life Stage, in situ reporter) PMID:21611156; (Nematoda Life Stage, in situ reporter) PMID:19244282
- daf-1 (Cell surface receptor daf-1): (Nematoda Life Stage, in situ reporter) PMID:10887089
- deg-3 (Acetylcholine receptor subunit alpha-type deg-3): (Nematoda Life Stage, in situ reporter) PMID:7718248
- degt-1 (Acid-sensing ion channel 1): (Nematoda Life Stage, in situ reporter) PMID:20512132
- dgn-1 (Dystroglycan 1): (Nematoda Life Stage, in situ reporter) PMID:26539892
- dop-1 (Dopamine receptor 1): (Nematoda Life Stage, in situ reporter) PMID:14568548
- dsh-1 (DiSHevelled related): (Nematoda Life Stage, in situ reporter) PMID:26460008
- dyn-1 (Dynamin): (Nematoda Life Stage, in situ reporter) PMID:26539892; (Nematoda Life Stage, immunohistochemistry) PMID:9802908
- eat-4 (Major facilitator superfamily (MFS) profile domain-containing protein;putative vesicular glutamate transporter eat-4): (Nematoda Life Stage, in situ reporter) PMID:24243022; (Nematoda Life Stage, in situ reporter) PMID:9870947; 1 more
- egl-2 (Potassium voltage-gated channel protein eag): (Nematoda Life Stage, in situ reporter) PMID:26539892; (Nematoda Life Stage, in situ reporter) PMID:10559392
- egl-21 (Carboxypeptidase E): (Nematoda Life Stage, in situ reporter) PMID:12657671
- egl-3 (Neuroendocrine convertase 2): (Nematoda Life Stage, immunohistochemistry) PMID:11717360
- elp-1 (Echinoderm microtubule-associated protein-like elp-1;HELP domain-containing protein): (Nematoda Life Stage, in situ reporter) PMID:19014691
- elpc-1 (Elongator complex protein 1): (Nematoda Life Stage, in situ reporter) PMID:26539892
- exc-9 (Cysteine-rich protein 1): (Nematoda Life Stage, in situ reporter) PMID:26539892; (Nematoda Life Stage, in situ reporter) PMID:18384766
- fbl-1 (Fibulin-1): (Nematoda Life Stage, in situ reporter) PMID:16120639
- flp-20 (FMRF-Like Peptide): (Nematoda Life Stage, in situ reporter) PMID:15236235; (Nematoda Life Stage, in situ reporter) PMID:33378642
- frpr-12 (G-protein coupled receptors family 1 profile domain-containing protein): (Nematoda Life Stage, in situ reporter) PMID:34741504
- gab-1 (Gamma-aminobutyric acid receptor subunit beta): (Nematoda Life Stage, in situ reporter) PMID:22087002; (Nematoda Life Stage, in situ reporter) PMID:27740909
- glr-8 (Ionotropic glutamate receptor L-glutamate and glycine-binding domain-containing protein): (Nematoda Life Stage, in situ reporter) PMID:33378642; (Nematoda Life Stage, in situ reporter) PMID:11222641
- goa-1 (Guanine nucleotide-binding protein G(o) subunit alpha): (Nematoda Life Stage, in situ reporter) PMID:7886454
- hlh-14 (Helix-loop-helix protein 14): (Nematoda Life Stage, in situ reporter) PMID:21698137
- hmbx-1 (Homeobox-containing protein 1): (L4 larva Ce, in situ reporter) PMID:32814896
- inx-7 (Innexin;Innexin-7): (Nematoda Life Stage, in situ reporter) PMID:19621339
- klp-20 (Kinesin-like protein klp-20): (L1 larva Ce, expression assay) PMID:36893881
- kqt-1 (Potassium voltage-gated channel subfamily KQT member 5): (Nematoda Life Stage, in situ reporter) PMID:15797864
- kqt-3 (Potassium voltage-gated channel subfamily KQT member 1): (Nematoda Life Stage, in situ reporter) PMID:15797864
- kvs-4 (BTB domain-containing protein;putative voltage-gated potassium channel subunit kvs-4): (Nematoda Life Stage, in situ reporter) PMID:26762178
- let-7 (ncRNA): (Nematoda Life Stage, in situ reporter) PMID:23599497
- lgc-12 (Ligand-Gated ion Channel): (Nematoda Life Stage, in situ reporter) PMID:26539892
- lgc-37 (Ligand-Gated ion Channel): (Nematoda Life Stage, in situ reporter) PMID:22087002; (Nematoda Life Stage, in situ reporter) PMID:27740909
- lgc-55 (Ligand-Gated ion Channel): (Nematoda Life Stage, in situ reporter) PMID:19574391
- lin-14 (Protein lin-14): (Nematoda Life Stage, in situ reporter) PMID:22692424; (Nematoda Life Stage, immunohistochemistry) PMID:1916265; 1 more
- lin-4 (ncRNA): (Nematoda Life Stage, in situ reporter) PMID:22692424
- lin-41 (Protein lin-41): (Nematoda Life Stage, expression assay) PMID:35622497; (Nematoda Life Stage, in situ reporter) PMID:23599497
- mab-21 (Protein male abnormal 21): (Nematoda Life Stage, in situ reporter) PMID:26539892
- max-2 (Serine/threonine-protein kinase max-2;non-specific serine/threonine protein kinase): (Nematoda Life Stage, in situ reporter) PMID:17050621
- mbl-1 (Muscleblind-like protein): (Nematoda Life Stage, in situ reporter) PMID:37603562; (Nematoda Life Stage, in situ reporter) PMID:31322498
- mec-10 (Degenerin mec-10): (Nematoda Life Stage, in situ reporter) PMID:20512132; (Nematoda Life Stage, in situ reporter) PMID:7509039
- mec-17 (Alpha-tubulin N-acetyltransferase 1;N-acetyltransferase domain-containing protein): (Nematoda Life Stage, in situ reporter) PMID:12124626
- mec-19 (uncharacterized protein): (Nematoda Life Stage, in situ reporter) PMID:22087002
- mec-2 (Band 7 domain-containing protein;Mechanosensory protein 2): (Nematoda Life Stage, immunohistochemistry) PMID:15530389; (Nematoda Life Stage, in situ reporter) PMID:7477350; 1 more
- mec-3 (Mechanosensory protein 3): (Nematoda Life Stage, in situ reporter) PMID:26547238; (Nematoda Life Stage, in situ reporter) PMID:33378642; 2 more
- mec-4 (Degenerin mec-4): (Nematoda Life Stage, in situ reporter) PMID:31995033; (Nematoda Life Stage, in situ reporter) PMID:9735371; 1 more
- mec-6 (Mechanosensory abnormality protein 6): (Nematoda Life Stage, in situ reporter) PMID:12478294
- mec-7 (Tubulin beta-1 chain): (Nematoda Life Stage, in situ reporter) PMID:8303295; (Nematoda Life Stage, in situ reporter) PMID:9735371; 3 more
- mec-8 (RRM domain-containing protein): (Nematoda Life Stage, in situ reporter) PMID:31322498; (Nematoda Life Stage, immunohistochemistry) PMID:12397108
- mfb-1 (F-box domain-containing protein): (Nematoda Life Stage, in situ reporter) PMID:25653375
- mig-10 (Abnormal cell migration protein 10): (Nematoda Life Stage, in situ reporter) PMID:26539892; (Nematoda Life Stage, in situ reporter) PMID:16563765
- mig-2 (Ras-related C3 botulinum toxin substrate 1;Signal recognition particle protein): (Nematoda Life Stage, in situ reporter) PMID:26539892; (Nematoda Life Stage, in situ reporter) PMID:9298900
- mir-234 (ncRNA): (fully-elongated embryo Ce, in situ reporter) PMID:31200102; (3-fold embryo Ce, in situ reporter) PMID:31200102; 2 more
- mir-241 (ncRNA): (Nematoda Life Stage, in situ reporter) PMID:26539892; (Nematoda Life Stage, in situ reporter) PMID:23599497
- mir-84 (ncRNA): (Nematoda Life Stage, in situ reporter) PMID:23599497
- mps-1 (MiRP K channel accessory Subunit): (Nematoda Life Stage, in situ reporter) PMID:12533541
- mtd-1 (Protein mtd-1): (Nematoda Life Stage, in situ reporter) PMID:12385749
- ncs-7 (EF-hand domain-containing protein): (Nematoda Life Stage, in situ reporter) PMID:22087002
- nefr-1 (Protein kinase domain-containing protein): (Nematoda Life Stage, in situ reporter) PMID:31622527
- nid-1 (Nidogen): (Nematoda Life Stage, RNA in situ) PMID:10753123
- nipi-3 (Protein nipi-3): (Nematoda Life Stage, in situ reporter) PMID:26539892
- nlp-69 (Neuropeptide-Like Protein): (Nematoda Life Stage, in situ reporter) PMID:22087002
- nlp-7 (Neuropeptide-like protein 7): (Nematoda Life Stage, in situ reporter) PMID:19875417
- nssp-76 (Activin_recp domain-containing protein): (Nematoda Life Stage, in situ reporter) PMID:12124626
- pag-3 (Zinc finger protein GFI1 homolog pag-3): (Nematoda Life Stage, in situ reporter) PMID:9169852
- pat-2 (Integrin alpha pat-2): (Nematoda Life Stage, in situ reporter) PMID:24806678
- pat-4 (Integrin-linked protein kinase homolog pat-4): (Nematoda Life Stage, in situ reporter) PMID:12015115
- pat-6 (Paralyzed arrest at two-fold protein 6): (Nematoda Life Stage, in situ reporter) PMID:12781130
- pdfr-1 (Calcitonin receptor-like protein 1): (Nematoda Life Stage, in situ reporter) PMID:18390545; (Nematoda Life Stage, in situ reporter) PMID:23143519; 1 more
- pkc-1 (Protein kinase C;Protein kinase C-like 1B): (Nematoda Life Stage, immunohistochemistry) PMID:8132661
- poml-1 (PON (paraoxonase) and MEC-6 Like): (Nematoda Life Stage, in situ reporter) PMID:26539892
- ptl-1 (Microtubule-associated protein): (Nematoda Life Stage, in situ reporter) PMID:18807071; (Nematoda Life Stage, immunohistochemistry) PMID:8937984
- rhgf-2 (DH domain-containing protein): (Nematoda Life Stage, in situ reporter) PMID:22363657
- riok-1 (Serine/threonine-protein kinase RIO1): (Nematoda Life Stage, in situ reporter) PMID:24929033
- rpm-1 (E3 ubiquitin-protein ligase rpm-1): (Nematoda Life Stage, in situ reporter) PMID:18385318
- sad-1 (Serine/threonine kinase SAD-1): (Nematoda Life Stage, in situ reporter) PMID:31322498
- sam-10 (Single-stranded DNA-binding protein homolog sam-10): (Nematoda Life Stage, in situ reporter) PMID:26539892
- sdn-1 (Syndecan;putative syndecan): (Nematoda Life Stage, in situ reporter) PMID:28576860
- srh-130 (Serpentine Receptor, class H): (Nematoda Life Stage, in situ reporter) PMID:29293491
- srv-27 (G-protein coupled receptors family 1 profile domain-containing protein): (Nematoda Life Stage, in situ reporter) PMID:29293491
- str-33 (G-protein coupled receptor str-33): (Nematoda Life Stage, in situ reporter) PMID:21937442
- svh-5 (ETS domain-containing protein;Ets-domain protein): (Nematoda Life Stage, in situ reporter) PMID:11175356
- tba-1 (Tubulin alpha chain): (Nematoda Life Stage, in situ reporter) PMID:7742369; (Nematoda Life Stage, in situ reporter) PMID:8589736; 1 more
- tiam-1 (DH domain-containing protein): (Nematoda Life Stage, in situ reporter) PMID:22570618
- tol-1 (TIR domain-containing protein): (Nematoda Life Stage, in situ reporter) PMID:11516642
- txdc-9 (Thioredoxin domain-containing protein 9): (Nematoda Life Stage, RNA in situ) PMID:25575561
- tyra-2 (Tyramine receptor tyra-2): (Nematoda Life Stage, in situ reporter) PMID:15953361; (Nematoda Life Stage, in situ reporter) PMID:26539892
- unc-32 (V-type proton ATPase 116 kDa subunit a 1): (Nematoda Life Stage, in situ reporter) PMID:11110798
- unc-36 (Voltage-dependent calcium channel unc-36): (Nematoda Life Stage, in situ reporter) PMID:16838374
- unc-51 (Serine/threonine-protein kinase unc-51): (Nematoda Life Stage, expression assay) PMID:31676756
- unc-62 (Homeobox protein unc-62): (Nematoda Life Stage, in situ reporter) PMID:26547238; (L4 larva Ce, in situ reporter) PMID:32814896
- unc-69 (Short coiled-coil protein;Short coiled-coil protein homolog): (Nematoda Life Stage, in situ reporter) PMID:16725058
- unc-7 (Innexin;Innexin unc-7): (Nematoda Life Stage, in situ reporter) PMID:31995033
- unc-73 (CRAL-TRIO domain-containing protein;DH domain-containing protein;Rho guanine nucleotide exchange factor 26;Triple functional domain protein): (Nematoda Life Stage, in situ reporter) PMID:9529254
- unc-86 (Transcription factor unc-86): (L4 larva Ce, expression assay) PMID:32814896; (Nematoda Life Stage, in situ reporter) PMID:33378642; 1 more
- unc-9 (Innexin;Innexin unc-9): (Nematoda Life Stage, in situ reporter) PMID:19621339
- unc-97 (LIM domain-containing protein unc-97): (Nematoda Life Stage, in situ reporter) PMID:9885243
- vab-3 (Paired box protein 6 homolog): (L4 larva Ce, in situ reporter) PMID:32814896
- zag-1 (Zinc finger E-box-binding homeobox protein zag-1): (Nematoda Life Stage, in situ reporter) PMID:30291162; (L4 larva Ce, in situ reporter) PMID:32814896
- zyg-8 (Serine/threonine-protein kinase zyg-8): (Nematoda Life Stage, immunohistochemistry) PMID:22956537
